# centrosome duplication

Organism: Rattus norvegicus
Source: Gene Ontology annotations
Aspect: biological process
Evidence codes: IBA biological aspect of ancestor; IEA electronic annotation; ISO sequence orthology; ISS sequence or structural similarity

The replication of a centrosome, a structure comprised of a pair of centrioles and peri-centriolar material from which a microtubule spindle apparatus is organized.

Genes annotated directly (13):
- Arhgef10 (Rho guanine nucleotide exchange factor 10): involved in, IEA; ISO
- Brca2 (BRCA2, DNA repair associated): involved in, ISO
- Brsk1 (BR serine/threonine kinase 1): involved in, ISS; IEA; ISO
- Ccp110 (centriolar coiled-coil protein 110): involved in, IEA; ISO
- Cep192 (centrosomal protein 192): involved in, IEA
- Chordc1 (cysteine and histidine rich domain containing 1): involved in, IBA
- Ckap5 (cytoskeleton associated protein 5): involved in, IBA
- Itgb1bp2 (integrin subunit beta 1 binding protein 2): involved in, IBA
- Nde1 (nudE neurodevelopment protein 1): involved in, ISS; IEA; ISO
- Rock2 (Rho-associated coiled-coil containing protein kinase 2): involved in, ISO
- Sac3d1 (SAC3 domain containing 1): acts upstream of or within, ISO | involved in, IBA
- Sass6 (SAS-6 centriolar assembly protein): involved in, ISO
- Usp33 (ubiquitin specific peptidase 33): involved in, IEA; ISO

Genes annotated directly: acts upstream of or within, ISO (4):
Ndc80, Stil, Cep63, Cpap

Further genes annotated to more specific terms (18):
- 4933427D14Rikl (RIKEN cDNA 4933427D14 gene like)
- C2cd3 (C2 domain containing 3 centriole elongation regulator)
- Ccdc57 (coiled-coil domain containing 57)
- Cdk2 (cyclin dependent kinase 2)
- Cdk5rap2 (CDK5 regulatory subunit associated protein 2)
- Cep135 (centrosomal protein 135)
- Cep295 (centrosomal protein 295)
- Cep44 (centrosomal protein 44)
- Cep72 (centrosomal protein 72)
- Cep85 (centrosomal protein 85)
- Cetn2 (centrin 2)
- Cetn4 (centrin 4)
- Cntrob (centrobin, centriole duplication and spindle assembly protein)
- Deup1 (deuterosome assembly protein 1)
- Plk4 (polo-like kinase 4)
- Poc1b (POC1 centriolar protein B)
- Poc5 (POC5 centriolar protein)
- Wdr62 (WD repeat domain 62)

Identifier: GO:0051298
Synonyms: centrosome replication
Parent terms: is a cell cycle process; part of centrosome cycle
Child terms with annotated genes: centriole replication (22)
